Organism: Mus musculus
Source: ChIP-Atlas target genes
Method: ChIP-seq peaks within 1 kb of the transcription start site, averaged over public experiments; at most 1,000 genes are listed

Genes ranked by mean peak score (1000):
Map2k6, Tcf7l1, Mad1l1, Slc15a1, Eif4e1b, Sfi1, Rarg, Shf, Cd38, Mobp, Zyg11a, Kif18a, Akap19, Spp1, Mtf2, Srms, Fndc11, Gm14393, Il6st, Rbm14, Gm21992, Rif1, Slc25a1, Uba2, Dhx32,
Cnpy1, Grk3, Itprip, Hadh, Gjc1, Pdk1, Cst3, Hlf, Fbxo15, Ptprz1, Ca3, Myo10, Wdpcp, Mdh1, Prdm14, Pkia, Tfrc, Slc7a3, Klk1, Rcn1, Wrap53, Trp53, Clec12a, Mib2, Stk38,
Sh3kbp1, Znrf1, Lrrn2, Trim72, Gid8, Dido1, Kin, Atp5f1c, Rpe, Ryr2, Tbc1d13, Rtkn2, Arl15, Snx10, Slco5a1, Ccdc194, Nudt1, Mrm2, Gdap1, Zfp273, Upp2, Acvr1, Gm5148, Nadsyn1, Dhcr7,
Cabcoco1, Arhgap39, Stk35, Gm3173, Pag1, Smtnl2, Prr15l, Slc25a39, Etfrf1, Crmp1, Dnai7, Rerg, Pipox, Dpysl2, Hesx1, A2m, Israa, Dhrs3, Bend3, Lpar1, Trp53bp1, Ank2, Ephb4, Pla2g4e, Lurap1l,
Ppp1r12b, Ror1, Gm3411, Cdk15, Slc39a14, Fubp3, Rnf149, Prdm11, Ctdsp2, Thbs2, Pelp1, Gm33933, Ppm1d, Gadd45g, Tmem154, Dnajc6, Diras2, Upp1, Tfe3, Slc16a9, Map3k4, Fbxo27, Bcl3, Etaa1, Cpsf4l,
Itgb8, Sun1, Srsf3, Mtmr12, Zfp708, H2ax, Gm3696, Ca8, Zfp658, Rab11fip5, Rab3a, Acsm3, Scn1a, Lsm14b, Gm3636, Ankrd9, Psap, Ly6e, Runx1t1, Uqcc6, Gm3752, Mpc1, Cyp2s1, Cyp4f13, Rabgef1,
D830030K20Rik, Dnmt1, Ece1, Slc39a2, Xrn2, Nanog, Pald1, Gm3488, Mtss1, Haus1, Atp5f1a, Cbx8, Sdha, Ccdc127, Slx4ip, Mkks, Gm2956, Antkmt, Gm2237, Mxi1, Syne1, Lima1, Plcxd1, Rbm47, Zmat5,
Uqcr10, Hsd17b11, Cyp2u1, Gm3739, Nudt19, Bmpr1b, Rnf14, Rnf182, Gm3264, Gm2897, Rnf10, Mrps35, Tmcc1, Gm10406, Stat4, 1700008O03Rik, Polr3g, Mblac2, Hdac11, Mapre2, Tmem220, Oxa1l, Nr5a2, Idh1, Slc29a2,
Ackr3, Urgcp, Mrpl37, Cyb5rl, Galr2, Klf11, Rbpj, Gm3500, Mllt6, Ca2, Gm3558, Slc35f2, Nsg2, Dennd2b, Ak1, Coq10a, Syt3, Cep112, Copz2, Gamt, Med26, 2610042L04Rik, Akap12, Cfap20dc, Cox6b2,
Zw10, Pdhb, Mgst3, Ndrg1, Pgm1, Tmem53, Armh1, Ralgps2, Dipk1b, Kank1, Kcnb1, Spata32, Crk, Abcg1, Klhdc7a, Phc1, Ddx55, Arhgap20, Itgb6, Pou5f1, Gnb4, Dmrt1, Slf2, Phf5a, Aco2,
Lrrtm3, Enpp3, Cdk20, Kit, Zcrb1, Pphln1, Rab3il1, Zfp28, Mgat4f, Rab34, Acp6, Amt, Gm3005, Capn10, Phactr2, Has3, Xaf1, Adi1, Crh, Pglyrp1, Gtf3a, Oplah, Ubr5, Ndufb5, Mrpl47,
Zfp9, Mpig6b, Lhfpl7, Akain1, Adam5, Espn, Tmem177, Arih2, Slc25a53, Lpcat1, Ift70b, Cd300lg, Spmap1, Cyp1a1, Got2, Spred1, Izumo2, Nkain4, Zfp12, Spats1, Msh2, Ifitm7, Bmerb1, Dpp3, Dnah8,
Cripto, Ostm1, Zfp90, Tcp11, Mcrip2, Atg10, Crnkl1, Cfap61, Sdhc, Mpz, Tpgs2, AW554918, Vegfc, Lrrc24, Il17rd, Slc43a1, Zdhhc18, Npcd, Khk, Ghdc, Cbx6, G0s2, Shb, Myo5a, Enpp4,
Snx18, Lnpep, Fancd2os, Wdr82, Icam1, Rnf125, Mtx2, Uhrf2, Neurog1, Msh6, Mri1, Rack1, Pias3, Syngr1, Rtn1, Dpys, Nadk, Smg5, Kcnmb2, Pgm2l1, Asap3, Rflna, Asns, Rfx4, Hmcn1,
Mtres1, Tomm5, G2e3, Itga9, Spin1, Pde7a, Cdhr1, Prkar2b, Nqo2, Lrpprc, Glul, Stmn1, Acaa1b, Mideas, Fzd2, Cadm4, Fabp3, Adap1, Slain1, Pkd1, Wsb2, Susd2, Slc25a4, Trim36, Haus4,
Bcat1, Rgs12, Kif17, Tubb3, Mreg, Mrpl42, Sptbn1, Dynlt2a2, Dynlt2a3, Lifr, Cep250, Cnnm2, Raver2, Zfp281, Tcte3, Zfp469, Gipc2, Fam117a, Ctsb, Ttc7, Hvcn1, Akap1, Fam222a, Gde1, Tmem150a,
Tbcd, Polg2, Zfp998, Synrg, Cyth1, Dgkh, Hacl2, Atp5f1e, Clasp2, Trp73, Mthfd1, Prickle1, Gmcl1, Acaa1a, Pfkm, H2bc22, H2ac22, Ampd3, Txn2, Hps3, Elavl3, Armh4, Apbb1, Schip1, Tspyl4,
Tmem100, Vwa8, Acot1, Rara, Birc5, Pld6, Sox4, Camk2g, Socs2, Slc7a9, Asnsd1, Asdurf, Wdr7, Ermardl1, Eno1, Rrn3, Hspa9, Dennd2c, Rhpn2, Mpv17l, Crtap, Hjurp, Abhd11, A730008H23Rik, Stmn3,
Npb, Slc12a4, Fam107b, Amacr, Klf6, Ddit4l, Zmynd12, Ppcs, Slc12a2, Cited2, Dctd, Hivep3, St8sia1, Letmd1, Asxl1, Esrra, Atxn7l2, Pwwp3a, Dixdc1, Rtkn, Nckap5l, Cdc42ep2, Hnrnpa2b1, Cbx3, Rasgef1a,
Edn1, Ermardl2, Zfp493, Ano6, Atp5mj, Ndrg2, Palld, Nid2, Tmem14a, Cfap299, Trim28, Rimkla, Tmem120b, Serinc5, Pdxk, Mt3, Ddx50, Mbd3, Rad9a, Gpr12, Commd5, Ermard, Tpm1, Pcx, Itpka,
Ywhag, Spdye4c, Celf5, Mettl24, Ankrd29, Ppfibp2, Six5, Msra, Lrpap1, Lrguk, Crot, Gngt2, Abi3, Bmp4, Xrcc1, L3mbtl1, D2hgdh, Dsn1, Phactr1, Srsf10, Sec61b, Alg2, Zfp729a, Pkn1, Mfap3l,
Dmtn, Trim65, Acads, H2-T13, Mrpl12, Camk1d, Lactb2, Cdc42ep4, Ssna1, Anapc2, Usp48, Ywhaq, Ripply1, Abcg2, Faim, Etv1, Trim26, Acbd3, Myl12b, Cerkl, Cdx1, Capn5, Zfp428, Erbin, Wscd2,
Map4k1, Eif3k, Zkscan16, Zfp846, Lpp, Tars3, Rps29, Apela, Arhgap24, Apbb2, Slc12a9, Adgra2, Lman2, Sec22c, Cxcl11, Adgrb2, Ppdpf, Gsk3b, Rhpn1, Pnpla3, Asah2, B230307C23Rik, Ccn2, Pde7b, Tmem143,
Syngr4, Dhx16, Tulp4, Impa2, Tecr, Zfp324, Tmem191, Thap2, Cmpk2, Chka, Mymx, Otx2, Ptcd2, Mrps27, Gucy2g, Wnt8a, Entrep3, Epc1, Magi1, Abi2, Mkrn2, Angptl4, Lin7b, Xpo1, Tmem161b,
Mrps23, Mlip, Bhlhe40, Rac1, Macroh2a1, Txndc12, Sstr2, Fbp1, Btf3l4, Vdac2, Col20a1, Il18, Bco2, Mrps21, Zfp97, Trp53inp2, Phip, Klhl36, Atat1, Kifc3, Mrpl4, Sulf1, Sephs1, Rassf4, Sptssa,
Hsp90ab1, Cyrib, Sdc1, Adgrg5, Ptch2, Ppif, Cox7c, Pcyox1, Ccdc166, Acsl1, Egfl7, Peds1, Kank4, H3c15, H3c14, Pcdhgc4, Tmem209, Ssmem1, Cfl2, Lpar2, Enkd1, 4933405L10Rik, Slc66a1, Polr3d, Fn3k,
Akr7a5, P2rx4, Gtpbp4, Gm10509, Clk1, Bmp8a, Csrnp3, Dab2ip, Mrps28, Cmc2, Cenpn, Arl4a, Kat6b, Patz1, Ncoa4, Hk3, Oga, Fgd4, Phf10, Dcdc2b, Bltp2, Cdkl4, Ly6g6e, Zfp3, Nt5c3,
Hhipl1, Samhd1, Plk2, Nfe2l1, Pgls, Igdcc3, Hnrnpdl, Enoph1, Coil, Zfp568, Zfp148, Nynrin, Inpp5f, Uqcrc1, Trap1, Hddc2, Msh3, Dhfr, Capn1, Pdcd2, Pccb, Nrarp, Tmx2, Med19, Hspb9,
Gm17768, Yeats2, Cdkl2, Bzw2, Ankmy2, Ap1b1, Angptl6, Faah, Mapk4, Ift70a2, Tab1, Nefh, Prmt8, Smurf1, Lpar6, Nrbf2, Dbnl, Dgke, Zfp1006, Slc6a7, Slc25a12, Sox12, Dut, Zfp345, Cabyr,
Syncrip, Swt1, Scd2, Foxj1, Tmem266, Onecut1, Smim20, Rassf3, Nfyc, Slc6a16, Hltf, Fam81a, Eif4h, Rabep2, Ppp1cb, Mcam, Jak3, Spint1, Get1, Akap8, Phf21a, Slc9d1, Dcun1d2, Ergic1, Ca14,
Helz, Brwd1, Ccdc142, Srebf1, Slc22a17, Trim67, Coq7, Zfp438, Tbrg1, Srp9, Nyap1, Nipsnap1, Cfap44, Pltp, Tnfrsf19, Lipt2, Hagh, Fahd1, Trappc10, Fras1, Lrfn4, Stk40, Cdca7l, Tex50, Chchd3,
Ccdc91, Strn, Clybl, Fblim1, Vwa1, Porcn, Insyn2b, 2310061I04Rik, Irf9, Dkk3, H2-T5, Epb41l3, U2surp, Lrig2, Dbp, Prex1, Cs, Wdr90, Ube2d2a, Gas1, Ctxn1, Rps6ka4, Zscan10, Hey1, Fbh1,
Ankrd16, Hdac1, Klf7, 1700024G13Rik, Atp5me, Zfp42, Ubac1, Sf3a1, Hacd3, Ccdc157, Slc25a10, Ppm1a, Fkbp4, Igf1r, C1qbp, Fam227a, Cby1, Kdm3b, Gpr139, Suclg1, Mt2, Klhdc10, Gm3317, Dhrs7, Arhgef4,
Akap13, Trpm1, Fbxo21, Sh2d4b, Zfp710, Mb21d2, Cdh10, Mansc1, Ccdc13, Ssh1, Tcn2, Plin3, Atoh1, Aldh4a1, Ss18l2, Aktip, Cc2d1b, Gm5165, Dguok, Axin2, Actg1, Spg7, Cd55, Phgdh, Chst10,
Mcf2l, Mpzl1, Smc3, Sgk3, Sema6b, Psph, Cct6a, Aga, Gm38396, Rab39a, Tfap4, Rln1, Trim35, Slc1a4, Ovca2, Spry4, Gpd1l, Pycard, Hmbs, Tpd52, Hes6, Gm536, Gm3667, Fignl1, Dusp11,
Nfx1, Atp5mc1, Zfp386, Nnt, Tinagl1, Grpel2, Atp5f1b, Trim2, Rasa1, Dscc1, Unk, Ehmt2, Sntb2, Tvp23a, Rdh14, Plekha7, Notch4, Fem1b, Clps, Nhsl3, Lgals8, Dhx30, Slc25a51, Slc66a3, Ttc3,
Pstk, Pigp, Lrriq4, Lrrc34, Asah1, Zdhhc1, Rimbp2, Zkscan2, Marcks, Smpd4, Slc30a7, Irf1, Extl2, Zbtb47, Unc5a, Tlk2, Strn3, Osr2, Cyb5r2, Xkr5, Cbx2, Sgms1, Ppp1r3e, Liph, Crlf2,
H2bc27, Galt, Rabif, Actr8, Cyp4f16, Clcc1, Qtgal, Alkbh7, Trim9, Speg, Rnf180, Oxnad1, Mkrn3, Dph3, Rmi2, Cd200r1, Fndc10, Slc27a2, Elp5, Ctdnep1, Spdl1, Kdm2b, Ankrd55, Fhdc1, Fam13a,
Usp30, Serpina3i, Efemp1, Krt222, Tgfbrap1, Shprh, Camkk1, AI597479, Echdc1, Cbs, Aspm, Tmem203, Paqr7, Ndor1, Klk1b22, Ggnbp2, Fam168a, Pmf1, Ift140, Gls, Cramp1, Abtb2, Pank3, Rgs7bp, Kcnn2,
Hyal1, Cracr2a, Eid1, Atp5mc3, Thap4, Slc27a3, Camkv, Aopep, H3c13, H2bc18, Ado, Mif, Itpr3, Phf14, Coxfa4, Gm45871, Ly96, Arhgap28, Rnasel, Dffb, Chst12, Cep104, Bnip3, 4833439L19Rik, Vti1b

Factor: Dnttip1 (deoxynucleotidyltransferase, terminal, interacting protein 1)
